# CUT catabolic process

Organism: Schizosaccharomyces pombe
Source: Gene Ontology annotations
Aspect: biological process
Evidence codes: EXP inferred from experiment; IBA biological aspect of ancestor

The chemical reactions and pathways resulting in the breakdown of cryptic unstable transcripts (CUTs).

Genes annotated directly (2):
- rrp40 (exosome subunit Rrp40): involved in, IBA
- rrp4 (exosome subunit Rrp4): involved in, IBA

Shown not to apply (1):
- pir2 (C2H2-type zinc finger domain-containing protein)

Further genes annotated to more specific terms (8):
- rmn1 (MTREC (exosome adaptor) complex RNA-binding subunit Rmn1)
- air1 (TRAMP complex zinc knuckle subunit Air1)
- mmi1 (YTH family RNA-binding protein Mmi1)
- cbc2 (nuclear cap-binding complex large subunit)
- rrp6 (exosome 3'-5' exoribonuclease subunit Rrp6)
- cbc3 (RNA cap binding protein cbc3)
- cbc1 (nuclear cap-binding complex large subunit)
- pir2 (C2H2-type zinc finger domain-containing protein)

Identifier: GO:0071034
Synonyms: cryptic unstable transcript catabolic process
Parent terms: is a RNA catabolic process
Child terms with annotated genes: nuclear polyadenylation-dependent CUT catabolic process (8)
